Gene set: en1
Species: Homo sapiens
Database: Harmonizome dataset GeneRIF Biological Term Annotations
Description: engrailed homeobox 1. Homeobox-containing genes are thought to have a role in controlling development. In Drosophila, the 'engrailed' (en) gene plays an important role during development in segmentation, where it is required for the formation of posterior compartments. Different mutations in the mouse homologs, En1 and En2, produced different developmental defects that frequently are lethal. The human engrailed homologs 1 and 2 encode homeodomain-containing proteins and have been implicated in the control of pattern formation during development of the central nervous system. [provided by RefSeq, Jul 2008] (NCBI Entrez Gene Database, 2019)
Set type: biological term
Association: gene-biological term associations from literature-supported statements describing functions of genes
Measurement: association by literature curation

Genes (3):
UTRN, EN1, CTNNB1
